Disease: Kartagener syndrome
Species: Homo sapiens
Database: Alliance of Genome Resources disease annotations
Description: A primary ciliary dyskinesia that is characterized by sinusitis, bronchiectasis and situs inversus with dextrocardia resulting from dysfunction of the cilia during embryologic development.
Identifier: DOID:0050144
Synonyms: dextrocardia, bronchiectasis, and sinusitis; immotile cilia syndrome, Kartagener type; Kartagener's syndrome; Kartagener's Triad; Kartageners syndrome; Kartageners triad
Parent terms: is a Respiratory System Abnormalities; is a primary ciliary dyskinesia; is a bronchiectasis; is a dextrocardia
Evidence codes: IAGP association of genotype and phenotype; IEA electronic annotation

Associated genes (15):
- DNAI1 (dynein axonemal intermediate chain 1): implicated via orthology, IEA based on Dnai1 (Mmu) | implicated, IAGP PMID:11231901
- CIROZ (ciliated left-right organizer protein containing ZP-N domains): implicated via orthology, IEA based on Ciroz (Mmu)
- DNAAF3 (dynein axonemal assembly factor 3): implicated via orthology, IEA based on Dnaaf3 (Mmu)
- DRC1 (dynein regulatory complex subunit 1): implicated via orthology, IEA based on Drc1 (Mmu)
- AP1B1 (adaptor related protein complex 1 subunit beta 1): implicated via orthology, IEA based on Ap1b1 (Mmu)
- ODAD2 (outer dynein arm docking complex subunit 2): implicated via orthology, IEA based on Odad2 (Mmu)
- SLIT2 (slit guidance ligand 2): implicated via orthology, IEA based on Slit2 (Mmu)
- CCDC39 (coiled-coil domain 39 molecular ruler complex subunit): implicated via orthology, IEA based on Ccdc39 (Mmu)
- DNAI2 (dynein axonemal intermediate chain 2): implicated via orthology, IEA based on Dnai2 (Mmu)
- ODAD3 (outer dynein arm docking complex subunit 3): implicated via orthology, IEA based on Odad3 (Mmu)
- DNAH11 (dynein axonemal heavy chain 11): implicated via orthology, IEA based on Dnah11 (Mmu) | implicated, IAGP PMID:12142464
- MBL2 (mannose binding lectin 2): implicated, IAGP PMID:24753481
- FOXJ1 (forkhead box J1): implicated via orthology, IEA based on Foxj1 (Mmu)
- DAW1 (dynein assembly factor with WD repeats 1): implicated via orthology, IEA based on Daw1 (Mmu)
- DNAH5 (dynein axonemal heavy chain 5): implicated via orthology, IEA based on Dnah5 (Mmu) | implicated, IAGP PMID:11788826
